LIPC (Homo sapiens): relations recorded in MSigDB transcription factor motif sets

LIPC has its expression controlled by HNF1A; PBX1; VSX1.